Organism: Schizosaccharomyces pombe
Source: PomBase single-locus phenotype annotations

Genes whose perturbation gives this phenotype (2):
- mrc1 (claspin): mrc1delta (deletion, gel electrophoresis) PMID:26201080; mrc1-A700T (amino_acid_mutation, Not assayed or wild type, gel electrophoresis) PMID:26201080; mrc1delta221-284 (partial_amino_acid_deletion, Not assayed or wild type, gel electrophoresis) PMID:26201080; 1 more
- lsd1 (histone demethylase SWIRM1): lsd1-E918 (partial_amino_acid_deletion, Not assayed or wild type, gel electrophoresis) PMID:23260662; lsd1-W891A (amino_acid_mutation, Not assayed or wild type, gel electrophoresis) PMID:23260662

Phenotype: decreased genetic imprinting at mating-type locus
A cellular process phenotype observed in the vegetative growth phase of the life cycle in which genetic imprinting at the mating-type locus occurs to a lower extent than normal.
Identifier: FYPO:0003081
Synonyms: decreased genetic imprinting at mating-type locus during vegetative growth; reduced genetic imprinting at mating-type locus
Parent terms: is a abnormal genetic imprinting at mating-type locus
